proteasome regulatory particle assembly
Xenopus tropicalis, Gene Ontology annotations

The aggregation, arrangement and bonding together of a mature, active proteasome regulatory particle complex.

Identifier: GO:0070682
Synonyms: proteasome regulatory complex assembly
Parent terms: is a proteasome assembly
Aspect: biological process
Evidence codes: IBA biological aspect of ancestor; IEA electronic annotation

Genes annotated directly (1):
- psmd9 (proteasome 26S subunit, non-ATPase 9): acts upstream of or within, IEA | involved in, IBA
